Organism: Mus musculus
Source: Enrichr library MGI Mammalian Phenotype Level 4 2024
Set type: genes associated with a phenotype
Resource: http://www.informatics.jax.org/

Genes (9):
- Ctnnb1 (catenin beta 1)
- Mthfd1l (methylenetetrahydrofolate dehydrogenase (NADP+ dependent) 1-like)
- Aldh1a2 (aldehyde dehydrogenase family 1, subfamily A2)
- Dlx5 (distal-less homeobox 5)
- Dlx6 (distal-less homeobox 6)
- Ptch1 (patched 1)
- Hhat (hedgehog acyltransferase)
- Dkk1 (dickkopf WNT signaling pathway inhibitor 1)
- Kdr (kinase insert domain protein receptor)

Gene list: Abnormal Mandibular Prominence Morphology MP:0010939
